negative regulation of barbed-end actin filament capping
Mus musculus, Gene Ontology annotations

Any process that stops, prevents or reduces the frequency, rate or extent of barbed-end actin filament capping.

Identifier: GO:2000813
Synonyms: negative regulation of barbed-end actin capping activity; negative regulation of barbed-end F-actin capping activity; negative regulation of plus-end actin filament capping activity; negative regulation of plus-end F-actin capping activity
Parent terms: is a positive regulation of actin filament depolymerization; is a positive regulation of actin filament polymerization; is a negative regulation of cellular component organization; is a regulation of barbed-end actin filament capping
Regulates: negatively regulates barbed-end actin filament capping
Aspect: biological process
Evidence codes: IBA biological aspect of ancestor; IMP mutant phenotype; ISO sequence orthology; ISS sequence or structural similarity

Genes annotated directly (3):
- Carmil1 (capping protein regulator and myosin 1 linker 1): involved in, IMP PMID:16054028
- Carmil2 (capping protein regulator and myosin 1 linker 2): involved in, ISS; ISO
- Cracd (capping protein inhibiting regulator of actin): involved in, ISS; IBA; ISO
